regulation of protein complex stability
Gallus gallus, Gene Ontology annotations

Any process that affects the structure and integrity of a protein complex by altering the likelihood of its assembly or disassembly.

Identifier: GO:0061635
Parent terms: is a regulation of biological quality
Aspect: biological process
Evidence codes: IEA electronic annotation

Genes annotated directly: involved in, IEA (8):
ATG14, CSTPP1, LUZP1, NCLN, SNF8, SQSTM1, TBX3, TRAPPC11
